Organism: Bos taurus
Source: Gene Ontology annotations
Aspect: biological process
Evidence codes: IBA biological aspect of ancestor; IEA electronic annotation

Genes annotated directly (2):
- DDAH1 (dimethylarginine dimethylaminohydrolase 1): involved in, IEA
- ADM (adrenomedullin): involved in, IBA

Further genes annotated to more specific terms (30):
- ANPEP (alanyl aminopeptidase, membrane)
- ADRA1A (adrenoceptor alpha 1A)
- OR51E2 (olfactory receptor family 51 subfamily E member 2)
- AGT (angiotensinogen)
- ADRB3 (adrenoceptor beta 3)
- REN (renin)
- ENPEP (glutamyl aminopeptidase)
- ADRB1 (adrenoceptor beta 1)
- ACE2 (angiotensin converting enzyme 2)
- GPR37L1 (G protein-coupled receptor 37 like 1)
- ADRB2 (adrenoceptor beta 2)
- SERPINF2 (serpin family F member 2)
- NPPB (natriuretic peptide B)
- BMPR2 (bone morphogenetic protein receptor type 2)
- EDN1 (endothelin 1)
- SLC2A5 (solute carrier family 2 (facilitated glucose/fructose transporter), member 5)
- MME (membrane metalloendopeptidase)
- ACE3 (angiotensin I converting enzyme 3)
- KCNK3 (potassium two pore domain channel subfamily K member 3)
- NPPA (natriuretic peptide A)
- EDNRB (endothelin receptor type B)
- SPX (spexin hormone)
- ACE (angiotensin I converting enzyme)
- PRCP (prolylcarboxypeptidase)
- PREP (prolyl endopeptidase)
- F2R (coagulation factor II thrombin receptor)
- AGTR1 (angiotensin II receptor type 1)
- AVP (arginine vasopressin)
- EDN2 (endothelin 2)
- F2RL1 (F2R like trypsin receptor 1)

GO term: regulation of systemic arterial blood pressure
The process that modulates the force with which blood travels through the systemic arterial circulatory system. The process is controlled by a balance of processes that increase pressure and decrease pressure.
Identifier: GO:0003073
Parent terms: is a regulation of blood pressure
Child terms with annotated genes: nervous system process involved in regulation of systemic arterial blood pressure (1); regulation of systemic arterial blood pressure mediated by a chemical signal (20); renal system process involved in regulation of systemic arterial blood pressure (1); positive regulation of systemic arterial blood pressure (4); negative regulation of systemic arterial blood pressure (7); regulation of renin secretion into blood stream (3)
